positive regulation of receptor-mediated endocytosis involved in cholesterol transport
Macaca mulatta, Gene Ontology annotations

Any process that activates or increases the frequency, rate or extent of receptor-mediated endocytosis involved in cholesterol transport.

Identifier: GO:1905602
Synonyms: up regulation of receptor-mediated endocytosis involved in cholesterol transport; up-regulation of receptor-mediated endocytosis involved in cholesterol transport; upregulation of receptor-mediated endocytosis involved in cholesterol transport
Parent terms: is a positive regulation of intracellular cholesterol transport; is a positive regulation of receptor-mediated endocytosis
Regulates: positively regulates receptor-mediated endocytosis involved in cholesterol transport
Aspect: biological process
Evidence codes: IEA electronic annotation

Genes annotated directly (2):
- ANXA2 (annexin A2): involved in, IEA
- LDLRAP1 (low density lipoprotein receptor adaptor protein 1): involved in, IEA
